malate dehydrogenase activity
Homo sapiens, Gene Ontology annotations

Catalysis of the reversible conversion of pyruvate or oxaloacetate to malate.

Identifier: GO:0016615
Parent terms: is a oxidoreductase activity, acting on CH-OH group of donors
Child terms with annotated genes: malic enzyme activity (4); L-malate dehydrogenase (NAD+) activity (4); L-malate dehydrogenase (NADP+) activity (1)
Aspect: molecular function
Evidence codes: IEA electronic annotation

Genes annotated directly: enables, IEA (4):
LIPF, MDH1, MDH1B, MDH2

Further genes annotated to more specific terms (4):
- PHGDH (phosphoglycerate dehydrogenase)
- ME3 (malic enzyme 3)
- ME1 (malic enzyme 1)
- ME2 (malic enzyme 2)
